GO term: plasma lipoprotein particle clearance
Species: Mus musculus
Database: Gene Ontology annotations
Description: The process in which a lipoprotein particle is removed from the blood via receptor-mediated endocytosis and its constituent parts degraded.
Identifier: GO:0034381
Synonyms: lipoprotein particle clearance
Parent terms: is a multicellular organismal process; part of regulation of plasma lipoprotein particle levels
Child terms with annotated genes: low-density lipoprotein particle clearance (14); high-density lipoprotein particle clearance (6); very-low-density lipoprotein particle clearance (7); triglyceride-rich lipoprotein particle clearance (7); oxidised low-density lipoprotein particle clearance (1)
Aspect: biological process
Evidence codes: IBA biological aspect of ancestor; IDA direct assay; IMP mutant phenotype

Genes annotated directly (4):
- Msr1 (macrophage scavenger receptor 1): involved in, IMP PMID:12376530; IBA
- Cd36 (CD36 molecule): involved in, IMP PMID:12376530
- Ldlr (low density lipoprotein receptor): involved in, IDA (occurs in astrocyte) PMID:22383525
- Scarb1 (scavenger receptor class B, member 1): involved in, IBA

Further genes annotated to more specific terms (24):
A1cf Lipa Adipoq Apob Lpl Apobec1 Apoa5 Mttp Vldlr Apom Lipc Apoc3 Fabp1 Ldlrap1 Apoa2 Apoc2 Commd1 Dgat2 Ehd1 Washc1 Lmf1 Apoc1 Apoe Rbm47
